Tyr-D-Phe-Gly-D-Trp-NMeNle-Asp-Phe-NH2
Homo sapiens, Probes & Drugs

Targets (4):
- CCKAR (cholecystokinin A receptor): cellular pActivity 5.96
- CCKBR (cholecystokinin B receptor): cellular pActivity 8.56
- OPRD1 (opioid receptor delta 1): biochemical pActivity 7.62; cellular pActivity 9.0
- OPRM1 (opioid receptor mu 1): biochemical pActivity 7.15; cellular pActivity 7.86
